Organism: Mus musculus
Source: Gene Ontology annotations
Aspect: biological process
Evidence codes: IMP mutant phenotype; ISO sequence orthology

Genes annotated directly (2):
- Jun (Jun proto-oncogene, AP-1 transcription factor subunit): acts upstream of or within, IMP PMID:12791271
- Dab2 (disabled 2, mitogen-responsive phosphoprotein): involved in, ISO

GO term: leading edge cell differentiation
The process in which relatively unspecialized cells acquire specialized structural and/or functional features of leading edge cells, cells at the front of a migrating epithelial sheet.
Identifier: GO:0035026
Parent terms: is a epithelial cell differentiation
